4-aminobutyrate degradation
Saccharomyces cerevisiae, YeastCyc, ConsensusPathDB

Genes (2):
- UGA2 (succinate-semialdehyde dehydrogenase (NAD(P)(+)))
- UGA1 (4-aminobutyrate transaminase)
